Organism: Homo sapiens
Source: MSigDB 2026.2.Hs, GO biological process

Members (129):
KEL, NPR1, UTS2, NOS1, CD38, CALCA, ITGB1, ADRB3, ADCY6, MIR21, AVP, FBN1, SMTNL1, F2RL1, PRKG1, EDNRB, GPER1, HTR2B, S100A1, ECE1, MYL9, TRPM4, KCNMB2, AGTR2, UTS2B,
KNG1, ABL1, STUB1, NOS3, OXTR, CALHM5, FGG, PER2, ROCK2, HTR2A, ITGB1BP1, AGTR1, SLC6A4, BMPR2, KCNMA1, ROCK1, PTGIR, GCLM, MIR138-1, EDNRA, BDKRB2, HTR7, KLF2, ADRB2, ADRA2B,
TRPA1, MIR153-1, F2R, HTR1A, P2RY1, OXGR1, SOD1, ADRA1D, PPARD, ADRA2C, SERPINF2, EDN2, AGT, CPS1, ADRA1A, ZDHHC21, KAT2B, ADRB1, LEP, FAAH, ADRA2A, RAP1GDS1, AVPR1A, RGS2, ACE,
ACE2, CASR, ITGA1, SLC8A1, HRH1, TBXA2R, TBXAS1, ADM, TNF, ADORA1, ADORA2B, EDN1, MIR92A1, ITGA4, GCLC, PECAM1, CAV1, PIK3C2A, P2RY2, SCARB1, HTR1D, UTS2R, AVPR1B, SVEP1, ADORA2A,
GJA5, EDN3, INS, HRH2, ATP2B1, DOCK4, UCN, HTR1B, DRD1, MAP2K1, SOD2, MRGPRD, AVPR2, SCPEP1, ITGA9, FGB, TACR1, KCNMB4, FGA, GAB1, MMP2, NPPB, CRP, ADRA1B, SRC,
PTPN11, MTNR1B, DOCK5, MYLK

Gene list: GOBP_REGULATION_OF_TUBE_SIZE
regulation of tube size
Exact source: GO:0035150
